Organism: Homo sapiens
Source: Enrichr library Rummagene kinases
Set type: gene sets mined from supplementary tables of open-access papers
Resource: https://rummagene.com/

Genes (47):
ABCG2, ANKRD49, ANTXR2, ARHGAP26, ARRDC3, ASH2L, BACH2, C5AR1, CC2D2A, CCDC93, CCND1, COPS7B, DHRS3, DPYSL2, FKBP5, FNDC3B, GSTO1, HEG1, HMGB2, HMOX1, IKZF5, KCNJ4, KLHL36, LDLRAD4, MAP2,
NEURL1B, NSUN2, ODC1, PDLIM1, PDZD2, PHLDA1, PLCE1, PRICKLE2, RAB11FIP1, RASL11B, RPS6KA2, SDSL, SFRP5, SLC25A5, SLC7A8, SLITRK4, SOCS1, SRCIN1, STAT4, TLDC2, TTLL7, UCHL1

Set: PMC9528698-NIHMS1835045-supplement-Supp Table 11 18.xlsx-TTN control-Gene TTN
Study: PMC9528698
